GO term: histone H3 methyltransferase activity
Species: Mus musculus
Database: Gene Ontology annotations
Description: Catalysis of the reaction: S-adenosyl-L-methionine + a histone H3 = S-adenosyl-L-homocysteine + a methylated histone H3. Histone methylation generally occurs on either an arginine or a lysine residue.
Identifier: GO:0140938
Synonyms: histone H3 methylase activity
Parent terms: is a histone methyltransferase activity
Child terms with annotated genes: histone H3K79 methyltransferase activity (1); histone H3R17 methyltransferase activity (2); histone H3K4 methyltransferase activity (20); histone H3K9 methyltransferase activity (13); histone H3K36 methyltransferase activity (12); histone H3K27 methyltransferase activity (6); histone H3R2 methyltransferase activity (2); histone H3K56 methyltransferase activity (1); histone H3R26 methyltransferase activity (1)
Aspect: molecular function
Evidence codes: IBA biological aspect of ancestor; IDA direct assay; IEA electronic annotation; IMP mutant phenotype; ISO sequence orthology

Genes annotated directly (7):
- Prmt6 (protein arginine N-methyltransferase 6): enables, ISO
- Suv39h2 (suppressor of variegation 3-9 2): enables, IDA PMID:10949293
- Kdm6b (KDM1 lysine (K)-specific demethylase 6B): enables, IMP PMID:28188179
- Setmar (SET domain without mariner transposase fusion): enables, IEA
- Prmt2 (protein arginine N-methyltransferase 2): enables, IDA PMID:20708585
- Ash1l (ASH1 like histone lysine methyltransferase): enables, IEA
- Setd7 (SET domain containing (lysine methyltransferase) 7): enables, IBA; IEA; ISO

Shown not to apply (1):
Setd5

Further genes annotated to more specific terms (37):
- Kmt2b (lysine (K)-specific methyltransferase 2B)
- Prdm2 (PR domain containing 2, with ZNF domain)
- Prdm8 (PR domain containing 8)
- Nsd2 (nuclear receptor binding SET domain protein 2)
- Carm1 (coactivator-associated arginine methyltransferase 1)
- Smyd5 (SET and MYND domain containing 5)
- Kmt2e (lysine (K)-specific methyltransferase 2E)
- Suv39h1 (suppressor of variegation 3-9 1)
- Nsd1 (nuclear receptor-binding SET-domain protein 1)
- Prdm16 (PR domain containing 16)
- Kmt2c (lysine (K)-specific methyltransferase 2C)
- Kmt2d (lysine (K)-specific methyltransferase 2D)
- Setd5 (SET domain containing 5)
- Setd1a (SET domain containing 1A)
- Nsd3 (nuclear receptor binding SET domain protein 3)
- Prdm9 (PR domain containing 9)
- Setdb1 (SET domain, bifurcated 1)
- Kmt2a (lysine (K)-specific methyltransferase 2A)
- Mettl23 (methyltransferase like 23)
- Setd4 (SET domain containing 4)
- Ezh2 (enhancer of zeste 2 polycomb repressive complex 2 subunit)
- Ehmt1 (euchromatic histone methyltransferase 1)
- Dot1l (DOT1 like histone lysine methyltransferase)
- Setd2 (SET domain containing 2)
- Setdb2 (SET domain, bifurcated 2)
- Setd1b (SET domain containing 1B)
- Setd3 (SET domain containing 3)
- Smyd2 (SET and MYND domain containing 2)
- Ash2l (ASH2 like histone lysine methyltransferase complex subunit)
- Smyd1 (SET and MYND domain containing 1)
- Ehmt2 (euchromatic histone lysine N-methyltransferase 2)
- Setbp1 (SET binding protein 1)
- Wdr5 (WD repeat domain 5)
- Jarid2 (jumonji and AT-rich interaction domain containing 2)
- Ezh1 (enhancer of zeste 1 polycomb repressive complex 2 subunit)
- Smyd3 (SET and MYND domain containing 3)
- Mecom (MDS1 and EVI1 complex locus)
